Gene list: neurotransmitter receptor activity involved in regulation of postsynaptic membrane potential (GO:0099529)
Species: Caenorhabditis elegans
Database: WormEnrichr library Coexpression Predicted GO Molecular Function 2018
Set type: genes predicted for the term from their co-expression with genes already linked to it

Genes (200):
M03C11.1 cpna-4 unc-103 flp-7 ser-7 marc-5 gbb-2 plc-1 tax-6 aex-3 trp-2 rab-37 amt-3 kcc-2 F10E7.9 lgc-39 cccp-1 snt-1 lgc-58 cfi-1 glr-1 unc-25 unc-86 unc-31 kvs-3
glc-3 unc-13 dop-2 ubc-21 tmc-1 tbc-16 unc-43 ser-2 unc-49 tpa-1 ckk-1 unc-2 tyra-3 klp-13 snt-7 glr-5 lgc-56 odr-10 irk-1 ser-3 kvs-2 odr-3 ptp-3 mod-1 kcnl-2
gnrr-4 tyra-2 unc-8 glc-4 mec-4 nmr-1 acc-4 lgc-37 unc-10 mapk-15 arrd-17 pde-4 kcnl-4 npr-18 lgc-38 unc-58 tom-1 ncx-4 cal-4 klu-2 abts-3 ceh-17 unc-73 unc-7 cat-1
npr-16 lron-14 cdkl-1 rab-3 acr-19 sbt-1 aat-5 egl-36 unc-80 ccb-1 slo-1 gpa-14 gbb-1 nhr-6 unc-77 unc-104 deg-3 slo-2 K11H12.9 acr-12 syd-1 aex-6 lim-4 scd-2 tbc-18
mec-17 inx-1 mec-7 npr-3 cha-1 unc-18 npr-4 hif-1 dyn-1 shk-1 gpa-2 flp-1 ptl-1 ubc-17 shl-1 egl-2 egl-47 mec-3 pitp-1 tbc-8 npr-27 daf-38 snt-4 lgc-50 dop-1
cest-19 acr-2 unc-14 jnk-1 kvs-1 unc-47 dop-3 F21D12.3 gar-1 twk-29 sta-1 lgc-4 trp-1 mec-1 sad-1 tba-5 exp-2 che-7 ida-1 kcnl-3 gpcp-1 twk-43 dop-5 cmk-1 dgk-1
egl-21 lgc-57 lgc-55 gpa-3 npr-28 sulp-1 gar-2 ckr-2 lgc-41 egl-3 glr-3 ncx-5 pde-1 kcnl-1 shw-1 unc-36 dop-6 snt-3 kin-2 avr-14 twk-17 cho-1 gpa-7 mgl-2 seb-3
tag-180 eat-4 twk-39 gar-3 cpna-5 camt-1 flp-9 clip-1 pag-3 daf-37 tig-2 pdfr-1 mgl-3 H10E21.5 lgc-46 lgc-30 saeg-1 klp-4 unc-9 klu-1 cka-2 glb-6 flp-18 npr-1 trk-1
